Pathway: PID_ARF6_PATHWAY
Species: Rattus norvegicus
Database: MSigDB C2, Enrichment Map gene sets
Note: members projected from human orthologs

Genes (30):
- Acap1 (ArfGAP with coiled-coil, ankyrin repeat and PH domains 1)
- Acap2 (ArfGAP with coiled-coil, ankyrin repeat and PH domains 2)
- Adap1 (ArfGAP with dual PH domains 1)
- Adrb2 (adrenoceptor beta 2)
- Agtr1a (angiotensin II receptor, type 1a)
- Arap2 (ArfGAP with RhoGAP domain, ankyrin repeat and PH domain 2)
- Arf6 (ARF GTPase 6)
- Arrb1 (arrestin, beta 1)
- Arrb2 (arrestin, beta 2)
- Cyth2 (cytohesin 2)
- Cyth3 (cytohesin 3)
- Efna1 (ephrin A1)
- Egf (epidermal growth factor)
- Egfr (epidermal growth factor receptor)
- Epha2 (Eph receptor A2)
- Fbxo8 (F-box protein 8)
- Git1 (GIT ArfGAP 1)
- Gna11 (G protein subunit alpha 11)
- Gna14 (G protein subunit alpha 14)
- Gna15 (G protein subunit alpha 15)
- Gnaq (G protein subunit alpha q)
- Gulp1 (GULP PTB domain containing engulfment adaptor 1)
- Hgf (hepatocyte growth factor)
- Itga2b (integrin subunit alpha 2b)
- Lhcgr (luteinizing hormone/choriogonadotropin receptor)
- Met (MET proto-oncogene, receptor tyrosine kinase)
- Nck1 (NCK adaptor protein 1)
- Pxn (paxillin)
- Src (SRC proto-oncogene, non-receptor tyrosine kinase)
- Tshr (thyroid stimulating hormone receptor)
